Organism: Danio rerio
Source: Gene Ontology annotations
Aspect: biological process
Evidence codes: IMP mutant phenotype

Genes annotated directly (3):
- atp6v1h (ATPase H+ transporting V1 subunit H): involved in, IMP PMID:18836173
- csf1ra (colony stimulating factor 1 receptor, a): acts upstream of or within, IMP PMID:22497888
- olfm1a (olfactomedin 1a): involved in, IMP PMID:18667622

GO term: positive regulation of neural retina development
Any process that increases the rate, frequency, or extent of neural retina development, the progression of the neural retina over time from its initial formation to the mature structure. The neural retina is the part of the retina that contains neurons and photoreceptor cells.
Identifier: GO:0061075
Parent terms: is a regulation of neural retina development; is a positive regulation of retina development in camera-type eye
Regulates: positively regulates neural retina development
